GO term: circadian sleep/wake cycle process
Species: Bos taurus
Database: Gene Ontology annotations
Description: A behavioral process involved in the cycle from wakefulness through an orderly succession of sleep states and stages that occurs on an approximately 24 hour rhythm.
Identifier: GO:0022410
Parent terms: is a circadian behavior; part of circadian sleep/wake cycle
Child terms with annotated genes: circadian sleep/wake cycle, sleep (1)
Aspect: biological process
Evidence codes: IEA electronic annotation

Genes annotated directly (1):
- HCRTR2 (hypocretin receptor 2): involved in, IEA

Further genes annotated to more specific terms (1):
- PLN (phospholamban)
